alcohol-related neurodevelopmental disorder
Danio rerio, Alliance of Genome Resources disease annotations

A fetal alcohol spectrum disorder that results in central nervous system dysfunction and behavioral and/or cognitive deficits due to prenatal alcohol exposure.

Identifier: DOID:0050667
Synonyms: ARND; static encephalopathy
Parent terms: is a fetal alcohol spectrum disorder
Evidence codes: IEA electronic annotation

Associated genes (5):
- slc13a2 (solute carrier family 13 member 2): implicated via orthology, IEA based on Indy (Dme)
- tmcc1a (transmembrane and coiled-coil domain family 1a): implicated via orthology, IEA based on Dmtn (Dme)
- tmcc1b (transmembrane and coiled-coil domain family 1b): implicated via orthology, IEA based on Dmtn (Dme)
- tmcc2 (transmembrane and coiled-coil domain family 2): implicated via orthology, IEA based on Dmtn (Dme)
- tmcc3 (transmembrane and coiled-coil domain family 3): implicated via orthology, IEA based on Dmtn (Dme)
